Elevated urinary epinephrine
Homo sapiens, DisGeNET, all sources

UMLS: C1868393
Class: Finding

Score 0.1 to 0.3 (14):
- DLST (dihydrolipoamide S-succinyltransferase)
- FH (fumarate hydratase)
- MAX (MYC associated transcriptional regulator X)
- MDH2 (malate dehydrogenase 2)
- RET (ret proto-oncogene)
- SDHA (succinate dehydrogenase complex flavoprotein subunit A)
- SDHB (succinate dehydrogenase complex iron sulfur subunit B)
- SDHC (succinate dehydrogenase complex subunit C)
- SDHD (succinate dehydrogenase complex subunit D)
- VHL (von Hippel-Lindau tumor suppressor)
- SLC25A11 (solute carrier family 25 member 11)
- KIF1B (kinesin family member 1B)
- SDHAF2 (succinate dehydrogenase complex assembly factor 2)
- TMEM127 (transmembrane protein 127)
